Glycosaminoglycan metabolism
Homo sapiens, Harmonizome dataset Reactome Pathways 2014

The chemical reactions and pathways involving glycosaminoglycans, any one of a group of polysaccharides that contain amino sugars. Formerly known as mucopolysaccharides, they include hyaluronic acid and chondroitin, which provide lubrication in joints and form part of the matrix of cartilage. The three-dimensional structure of these molecules enables them to trap water, which forms a gel and gives glycosaminoglycans their elastic properties. (Gene Ontology, GO_0030203)

Link: http://www.reactome.org/PathwayBrowser/#/R-HSA-1630316
Set type: pathway

Genes (121):
- ABCC5 (ATP binding cassette subfamily C member 5)
- ACAN (aggrecan)
- AGRN (agrin)
- ARSB (arylsulfatase B)
- B3GALT6 (beta-1,3-galactosyltransferase 6)
- B3GAT1 (beta-1,3-glucuronyltransferase 1)
- B3GAT2 (beta-1,3-glucuronyltransferase 2)
- B3GAT3 (beta-1,3-glucuronyltransferase 3)
- B3GNT1
- B3GNT2 (UDP-GlcNAc:betaGal beta-1,3-N-acetylglucosaminyltransferase 2)
- B3GNT3 (UDP-GlcNAc:betaGal beta-1,3-N-acetylglucosaminyltransferase 3)
- B3GNT4 (UDP-GlcNAc:betaGal beta-1,3-N-acetylglucosaminyltransferase 4)
- B3GNT7 (UDP-GlcNAc:betaGal beta-1,3-N-acetylglucosaminyltransferase 7)
- B4GALT1 (beta-1,4-galactosyltransferase 1)
- B4GALT2 (beta-1,4-galactosyltransferase 2)
- B4GALT3 (beta-1,4-galactosyltransferase 3)
- B4GALT4 (beta-1,4-galactosyltransferase 4)
- B4GALT5 (beta-1,4-galactosyltransferase 5)
- B4GALT6 (beta-1,4-galactosyltransferase 6)
- B4GALT7 (beta-1,4-galactosyltransferase 7)
- BCAN (brevican)
- BGN (biglycan)
- CD44 (CD44 molecule (IN blood group))
- CHP1 (calcineurin like EF-hand protein 1)
- CHPF (chondroitin polymerizing factor)
- CHPF2 (chondroitin polymerizing factor 2)
- CHST1 (carbohydrate sulfotransferase 1)
- CHST11 (carbohydrate sulfotransferase 11)
- CHST12 (carbohydrate sulfotransferase 12)
- CHST13 (carbohydrate sulfotransferase 13)
- CHST14 (carbohydrate sulfotransferase 14)
- CHST15 (carbohydrate sulfotransferase 15)
- CHST2 (carbohydrate sulfotransferase 2)
- CHST3 (carbohydrate sulfotransferase 3)
- CHST5 (carbohydrate sulfotransferase 5)
- CHST6 (carbohydrate sulfotransferase 6)
- CHST7 (carbohydrate sulfotransferase 7)
- CHST9 (carbohydrate sulfotransferase 9)
- CHSY1 (chondroitin sulfate synthase 1)
- CHSY3 (chondroitin sulfate synthase 3)
- CSGALNACT1 (chondroitin sulfate N-acetylgalactosaminyltransferase 1)
- CSGALNACT2 (chondroitin sulfate N-acetylgalactosaminyltransferase 2)
- CSPG4 (chondroitin sulfate proteoglycan 4)
- CSPG5 (chondroitin sulfate proteoglycan 5)
- DCN (decorin)
- DSE (dermatan sulfate epimerase)
- DSEL (dermatan sulfate epimerase like)
- EXT1 (exostosin glycosyltransferase 1)
- EXT2 (exostosin glycosyltransferase 2)
- FMOD (fibromodulin)
- GLB1 (galactosidase beta 1)
- GLB1L (galactosidase beta 1 like)
- GLCE (glucuronic acid epimerase)
- GNS (glucosamine (N-acetyl)-6-sulfatase)
- GPC1 (glypican 1)
- GPC2 (glypican 2)
- GPC3 (glypican 3)
- GPC4 (glypican 4)
- GPC5 (glypican 5)
- GPC6 (glypican 6)
- GUSB (glucuronidase beta)
- GXYLT1 (glucoside xylosyltransferase 1)
- GXYLT2 (glucoside xylosyltransferase 2)
- HAS1 (hyaluronan synthase 1)
- HAS2 (hyaluronan synthase 2)
- HAS3 (hyaluronan synthase 3)
- HEXA (hexosaminidase subunit alpha)
- HEXB (hexosaminidase subunit beta)
- HMMR (hyaluronan mediated motility receptor)
- HPSE (heparanase)
- HPSE2 (heparanase 2 (inactive))
- HS2ST1 (heparan sulfate 2-O-sulfotransferase 1)
- HS3ST1 (heparan sulfate-glucosamine 3-sulfotransferase 1)
- HS3ST2 (heparan sulfate-glucosamine 3-sulfotransferase 2)
- HS3ST3A1 (heparan sulfate-glucosamine 3-sulfotransferase 3A1)
- HS3ST3B1 (heparan sulfate-glucosamine 3-sulfotransferase 3B1)
- HS3ST4 (heparan sulfate-glucosamine 3-sulfotransferase 4)
- HS3ST5 (heparan sulfate-glucosamine 3-sulfotransferase 5)
- HS3ST6 (heparan sulfate-glucosamine 3-sulfotransferase 6)
- HS6ST1 (heparan sulfate 6-O-sulfotransferase 1)
- HS6ST2 (heparan sulfate 6-O-sulfotransferase 2)
- HS6ST3 (heparan sulfate 6-O-sulfotransferase 3)
- HSPG2 (heparan sulfate proteoglycan 2)
- HYAL1 (hyaluronidase 1)
- HYAL2 (hyaluronidase 2)
- HYAL3 (hyaluronidase 3)
- IDS (iduronate 2-sulfatase)
- IDUA (alpha-L-iduronidase)
- KERA (keratocan)
- LUM (lumican)
- LYVE1 (lymphatic vessel endothelial hyaluronan receptor 1)
- NAGLU (N-acetyl-alpha-glucosaminidase)
- NCAN (neurocan)
- NDST1 (N-deacetylase and N-sulfotransferase 1)
- NDST2 (N-deacetylase and N-sulfotransferase 2)
- NDST3 (N-deacetylase and N-sulfotransferase 3)
- NDST4 (N-deacetylase and N-sulfotransferase 4)
- OGN (osteoglycin)
- OMD (osteomodulin)
- PAPSS1 (3'-phosphoadenosine 5'-phosphosulfate synthase 1)
- PAPSS2 (3'-phosphoadenosine 5'-phosphosulfate synthase 2)
- PRELP (proline and arginine rich end leucine rich repeat protein)
- SDC1 (syndecan 1)
- SDC2 (syndecan 2)
- SDC3 (syndecan 3)
- SDC4 (syndecan 4)
- SGSH (N-sulfoglucosamine sulfohydrolase)
- SLC26A1 (solute carrier family 26 member 1)
- SLC26A2 (solute carrier family 26 member 2)
- SLC35B2 (solute carrier family 35 member B2)
- SLC35B3 (solute carrier family 35 member B3)
- SLC35D2 (solute carrier family 35 member D2)
- SLC9A1 (solute carrier family 9 member A1)
- ST3GAL1 (ST3 beta-galactoside alpha-2,3-sialyltransferase 1)
- ST3GAL2 (ST3 beta-galactoside alpha-2,3-sialyltransferase 2)
- ST3GAL3 (ST3 beta-galactoside alpha-2,3-sialyltransferase 3)
- ST3GAL4 (ST3 beta-galactoside alpha-2,3-sialyltransferase 4)
- ST3GAL6 (ST3 beta-galactoside alpha-2,3-sialyltransferase 6)
- STAB2 (stabilin 2)
- UST (uronyl 2-sulfotransferase)
- VCAN (versican)
